Organism: Homo sapiens
Source: Harmonizome dataset HMDB Metabolites of Enzymes
Set type: metabolite
Association: protein-metabolite associations by manual literature curation
Measurement: association by literature curation

Genes (77):
- PCYT1B (phosphate cytidylyltransferase 1B, choline)
- CHKA (choline kinase alpha)
- PLA2G6 (phospholipase A2 group VI)
- LYPLA1 (lysophospholipase 1)
- PLA2G2E (phospholipase A2 group IIE)
- BDH1 (3-hydroxybutyrate dehydrogenase 1)
- PLD2 (phospholipase D2)
- SGMS2 (sphingomyelin synthase 2)
- PLSCR2 (phospholipid scramblase 2)
- PCYT1A (phosphate cytidylyltransferase 1A, choline)
- ATP9A (ATPase phospholipid transporting 9A)
- ATP11B (ATPase phospholipid transporting 11B (putative))
- PTDSS1 (phosphatidylserine synthase 1)
- SCGB1A1 (secretoglobin family 1A member 1)
- PLA2G1B (phospholipase A2 group IB)
- ATP10B (ATPase phospholipid transporting 10B (putative))
- LRAT (lecithin retinol acyltransferase)
- PEBP4 (phosphatidylethanolamine binding protein 4)
- PITPNM1 (phosphatidylinositol transfer protein membrane associated 1)
- LPCAT1 (lysophosphatidylcholine acyltransferase 1)
- PLCD3 (phospholipase C delta 3)
- PLSCR1 (phospholipid scramblase 1)
- PLA2G4A (phospholipase A2 group IVA)
- LPCAT2 (lysophosphatidylcholine acyltransferase 2)
- ATP8B3 (ATPase phospholipid transporting 8B3)
- PLA2G4E (phospholipase A2 group IVE)
- PLA2G2C (phospholipase A2 group IIC)
- PLD1 (phospholipase D1)
- LYPLA2 (lysophospholipase 2)
- ATP8B1 (ATPase phospholipid transporting 8B1)
- PLD3 (phospholipase D family member 3)
- PLA2G12A (phospholipase A2 group XIIA)
- PNPLA6 (patatin like domain 6, lysophospholipase)
- PLA2G12B (phospholipase A2 group XIIB)
- PITPNB (phosphatidylinositol transfer protein beta)
- PLA2G2A (phospholipase A2 group IIA)
- ABCB4 (ATP binding cassette subfamily B member 4)
- CHPT1 (choline phosphotransferase 1)
- PLSCR4 (phospholipid scramblase 4)
- MOGAT2 (monoacylglycerol O-acyltransferase 2)
- PEMT (phosphatidylethanolamine N-methyltransferase)
- ATP11A (ATPase phospholipid transporting 11A)
- ATP8A1 (ATPase phospholipid transporting 8A1)
- PITPNM2 (phosphatidylinositol transfer protein membrane associated 2)
- ATP8B2 (ATPase phospholipid transporting 8B2)
- PLA2G3 (phospholipase A2 group III)
- LPCAT3 (lysophosphatidylcholine acyltransferase 3)
- PLD6 (phospholipase D family member 6)
- PCTP (phosphatidylcholine transfer protein)
- PLSCR5 (phospholipid scramblase family member 5)
- PLA2G4D (phospholipase A2 group IVD)
- CLC (Charcot-Leyden crystal galectin)
- PITPNM3 (PITPNM family member 3)
- PLA2G4C (phospholipase A2 group IVC)
- ATP8B4 (ATPase phospholipid transporting 8B4 (putative))
- PLA2G5 (phospholipase A2 group V)
- SGMS1 (sphingomyelin synthase 1)
- ATP10D (ATPase phospholipid transporting 10D (putative))
- ARFGAP1 (ARF GTPase activating protein 1)
- PLTP (phospholipid transfer protein)
- PLA2G10 (phospholipase A2 group X)
- ATP11C (ATPase phospholipid transporting 11C (ATP11C blood group))
- LCAT (lecithin-cholesterol acyltransferase)
- PLB1 (phospholipase B1)
- PLA2G15 (phospholipase A2 group XV)
- PITPNA (phosphatidylinositol transfer protein alpha)
- PLD4 (phospholipase D family member 4)
- PLA2G4F (phospholipase A2 group IVF)
- PLA2G4B (phospholipase A2 group IVB)
- PLA2G2D (phospholipase A2 group IID)
- ATP10A (ATPase phospholipid transporting 10A (putative))
- CEPT1 (choline/ethanolamine phosphotransferase 1)
- PEBP1 (phosphatidylethanolamine binding protein 1)
- PLA2G2F (phospholipase A2 group IIF)
- ATP8A2 (ATPase phospholipid transporting 8A2)
- APOA5 (apolipoprotein A5)
- PLSCR3 (phospholipid scramblase 3)

Set: PC(20:0/18:1(11Z))
Link: http://www.hmdb.ca/metabolites/HMDB08268
